positive regulation of vesicle transport along microtubule
Sus scrofa, Gene Ontology annotations

Any process that activates or increases the frequency, rate or extent of vesicle transport along microtubule.

Identifier: GO:1901610
Synonyms: activation of microtubule-based vesicle localization; positive regulation of microtubule-based vesicle localization; up regulation of microtubule-based vesicle localization; up regulation of vesicle transport along microtubule; up-regulation of microtubule-based vesicle localization; up-regulation of vesicle transport along microtubule
Parent terms: is a positive regulation of intracellular transport; is a regulation of vesicle transport along microtubule
Regulates: positively regulates vesicle transport along microtubule
Child terms with annotated genes: positive regulation of anterograde synaptic vesicle transport (1)
Aspect: biological process
Evidence codes: IBA biological aspect of ancestor; IEA electronic annotation

Genes annotated directly (1):
- STK11 (serine/threonine kinase 11): involved in, IBA; IEA

Further genes annotated to more specific terms (1):
BORCS5
